Organism: Homo sapiens
Source: Harmonizome dataset Reactome Pathways 2014
Set type: pathway

Genes (9):
APH1A, APH1B, NCSTN, NOTCH1, NOTCH2, NOTCH3, NOTCH4, PSEN2, PSENEN

Set: A third proteolytic cleavage releases NICD
Link: http://www.reactome.org/PathwayBrowser/#/R-HSA-157212
